TG(24:0/18:2(9Z,12Z)/20:5(5Z,8Z,11Z,14Z,17Z))
Homo sapiens, Harmonizome dataset HMDB Metabolites of Enzymes

Link: http://www.hmdb.ca/metabolites/HMDB47385
Set type: metabolite
Association: protein-metabolite associations by manual literature curation
Measurement: association by literature curation

Genes (34):
APOA1, APOA4, APOA5, APOB, APOC3, APOE, CD36, CEL, CES1, CETP, CPT1A, CPT1B, CPT2, DGAT1, DGAT2, LIPA, LIPC, LIPE, LIPF, LIPG, LPL, MGLL, MOGAT1, MOGAT2, MOGAT3,
MTTP, P4HB, PLB1, PNLIP, PNLIPRP1, PNLIPRP2, PNPLA3, PNPLA4, SLC27A1
